Organism: Homo sapiens
Source: DisGeNET, curated associations
Class: Disease or Syndrome

Associated genes (14):
- CASP3 (caspase 3): score 0.30; CTD; 1 papers
- CAT (catalase): score 0.30; CTD; 1 papers
- CHRM2 (cholinergic receptor muscarinic 2): score 0.30; CTD; 1 papers
- GRM5 (glutamate metabotropic receptor 5): score 0.30; CTD; 1 papers
- HGF (hepatocyte growth factor): score 0.30; CTD; 1 papers
- INSR (insulin receptor): score 0.30; CTD; 1 papers
- LEPR (leptin receptor): score 0.30; CTD; 1 papers
- MME (membrane metalloendopeptidase): score 0.30; CTD; 1 papers
- MMP2 (matrix metallopeptidase 2): score 0.30; CTD; 1 papers
- MMP9 (matrix metallopeptidase 9): score 0.30; CTD; 1 papers
- NTF3 (neurotrophin 3): score 0.30; CTD; 1 papers
- SGK1 (serum/glucocorticoid regulated kinase 1): score 0.30; CTD; 1 papers
- TGFB1 (transforming growth factor beta 1): score 0.30; CTD; 1 papers
- TLR4 (toll like receptor 4): score 0.30; CTD; 1 papers

Disease: Symmetric Diabetic Proximal Motor Neuropathy
UMLS: C0271673
